Organism: Homo sapiens
Source: miEAA, NPInter mature

microRNAs (15):
hsa-miR-1236-3p, hsa-miR-155-3p, hsa-miR-181a-3p, hsa-miR-181b-5p, hsa-miR-181c-3p, hsa-miR-181d-5p, hsa-miR-204-5p, hsa-miR-211-5p, hsa-miR-323b-3p, hsa-miR-4262, hsa-miR-499a-3p, hsa-miR-515-3p, hsa-miR-519e-3p, hsa-miR-588, hsa-miR-93-3p

microRNA set: SUFU
